Compounds and their targets, Probes & Drugs
Organism: Homo sapiens

PD233819: MAPT (biochemical pActivity 4.65); TP53 (biochemical pActivity 5.0)
PD228106: MAPT (biochemical pActivity 4.65); TP53 (biochemical pActivity 7.1)
WAY-335205: MAPT (biochemical pActivity 4.68)
PD228286: MAPT (biochemical pActivity 4.68)
PD229087: MAPT (biochemical pActivity 4.68)
PD230540: MAPT (biochemical pActivity 4.68)
Wiskostatin: MAPT (biochemical pActivity 4.68); DNM1 (biochemical pActivity 4.68); FFP (biochemical pActivity 4.1)
WAY-350372: MAPT (biochemical pActivity 4.68); NS1 (biochemical pActivity 5.8)
PD229482: MAPT (biochemical pActivity 4.68); POLB (biochemical pActivity 4.1)
PD226488: MAPT (biochemical pActivity 4.68); THRB (biochemical pActivity 4.6); LMNA (biochemical pActivity 7.4)
PD227667: MAPT (biochemical pActivity 4.68); TP53 (biochemical pActivity 5.65)
ML217: MAPT (biochemical pActivity 4.7)
Xylosyladenine: MAPT (biochemical pActivity 4.7)
MMV008173: MAPT (biochemical pActivity 4.7)
WAY-322197: MAPT (biochemical pActivity 4.7)
WAY-352106: MAPT (biochemical pActivity 4.7)
PD148280: MAPT (biochemical pActivity 4.7)
KYNURAMINE: MAPT (biochemical pActivity 4.7)
PD226287: MAPT (biochemical pActivity 4.7)
PD226828: MAPT (biochemical pActivity 4.7)
PD227121: MAPT (biochemical pActivity 4.7)
PD228281: MAPT (biochemical pActivity 4.7)
PD228507: MAPT (biochemical pActivity 4.7)
PD228655: MAPT (biochemical pActivity 4.7)
PD229015: MAPT (biochemical pActivity 4.7)
PD229192: MAPT (biochemical pActivity 4.7)
PD229254: MAPT (biochemical pActivity 4.7)
PD229362: MAPT (biochemical pActivity 4.7)
PD229665: MAPT (biochemical pActivity 4.7)
PD229815: MAPT (biochemical pActivity 4.7)
PD230616: MAPT (biochemical pActivity 4.7)
PD232056: MAPT (biochemical pActivity 4.7)
PD232229: MAPT (biochemical pActivity 4.7)
PD234021: MAPT (biochemical pActivity 4.7)
PD229715: MAPT (biochemical pActivity 4.7); ALDH1A1 (biochemical pActivity 4.45); LEF (biochemical pActivity 5.6)
PD231270: MAPT (biochemical pActivity 4.7); ALDH1A1 (biochemical pActivity 4.55)
PD229439: MAPT (biochemical pActivity 4.7); FTL (biochemical pActivity 4.95)
PD229515: MAPT (biochemical pActivity 4.7); FTL (biochemical pActivity 5.25)
PD226588: MAPT (biochemical pActivity 4.7); IMPA1 (biochemical pActivity 6.75)
WAY-314176: MAPT (biochemical pActivity 4.7); KMT2A (biochemical pActivity 4.8); MEN1 (biochemical pActivity 4.8)
